microRNA set: GO0010613 positive regulation of cardiac muscle hypertrophy
Species: Mus musculus
Database: miEAA, miRWalk GO mature

microRNAs (12):
mmu-miR-15a-5p, mmu-miR-30e-5p, mmu-miR-375-3p, mmu-miR-297a-5p, mmu-miR-362-5p, mmu-miR-145a-5p, mmu-miR-24-3p, mmu-let-7b-5p, mmu-miR-1a-3p, mmu-let-7b, mmu-miR-7b-5p, mmu-miR-124-3p
